Organism: Mus musculus
Source: Gene Ontology annotations
Aspect: biological process
Evidence codes: IMP mutant phenotype

Genes annotated directly (5):
- Flt3 (FMS-like tyrosine kinase 3): acts upstream of or within, IMP PMID:7621074 | involved in, IMP PMID:21228325
- Lig4 (ligase IV, DNA, ATP-dependent): acts upstream of or within, IMP (results in acquisition of features of pro-B cell) PMID:10911993; IMP (results in acquisition of features of pro-B cell) PMID:9823897
- Prkdc (protein kinase, DNA activated, catalytic polypeptide): acts upstream of or within, IMP (results in acquisition of features of immature B cell) PMID:9768755
- Sox4 (SRY (sex determining region Y)-box 4): involved in, IMP PMID:8614465
- Xrcc4 (X-ray repair complementing 4): acts upstream of or within, IMP (results in acquisition of features of pro-B cell) PMID:9875844

GO term: pro-B cell differentiation
The process in which a precursor cell type acquires the specialized features of a pro-B cell. Pro-B cells are the earliest stage of the B cell lineage and undergo heavy chain D and J gene rearrangements, although they are not fully committed.
Identifier: GO:0002328
Synonyms: pro-B lymphocyte differentiation
Parent terms: is a lymphoid progenitor cell differentiation
